# prenylcysteine oxidase activity

Organism: Rattus norvegicus
Source: Gene Ontology annotations
Aspect: molecular function
Evidence codes: IBA biological aspect of ancestor; IEA electronic annotation; ISO sequence orthology; ISS sequence or structural similarity

Catalysis of the reaction: S-prenyl-L-cysteine + O2 + H2O = a prenal + L-cysteine + H2O2.

Genes annotated directly (2):
- Pcyox1 (prenylcysteine oxidase 1): enables, IEA; ISS; IBA; ISO
- Pcyox1l (prenylcysteine oxidase 1 like): enables, IEA; ISO

Identifier: GO:0001735
Parent terms: is a oxidoreductase activity, acting on a sulfur group of donors, oxygen as acceptor
Child terms with annotated genes: farnesylcysteine lyase activity (1)
